Transcription factor: MAX (MYC associated transcriptional regulator X)
Species: Homo sapiens
Database: ChEA3 tissue library, other lower GI
Content: genes co-expressed with the factor in samples of this tissue

Co-expressed genes (300):
RNF185, TMEM98, NCK2, CAPN5, SNAP23, CERS2, USP30, ZNF710, SH3BP1, TCP10L3, ZBTB45P2, CAPN3, MGAT2, IDS, VWA7, CDX1, SPNS3, WEE2, CDK5R2, RHOF, KDM8, GDE1, YTHDF3, SEC22B, KIAA1191,
REP15, GPN1, PPP1R9B, RP11-309L24.4, PRSS3, OVOL1, KCNIP2, RP1-152L7.5, RP11-335G20.7, FOXN3, PIP4P2, PDZK1, NUDT7, LRRC37A6P, FOXC2, MRPS31P4, CALHM6, FAM91A1, RHOBTB2, C3orf80, EAF1, CCRL2, PTPRQ, TRABD2B, SKOR1,
TSLP, ANO5, SULT1A2, R3HDM2, CERS6, RP11-27I1.4, ABCC6P1, CALML3, NT5DC1, BAHD1, CTC-459F4.6, RP11-106M3.2, DGAT2, FAM91A3P, TSPEAR, CCDC192, CA7, TRPM5, SULT1A1, CSNK2A1, NKX2-2, NDUFV2P1, PPP1R2, TRAC, CRHBP,
C3orf85, TPTE2, BPHL, PNOC, RP11-611O2.3, PVALEF, FUT4, MYOT, MAPKBP1, SEC16B, CHRM1, SCAMP1, RFPL1, ERMAP, LINC03124, RP11-50E11.2, MRPL35P2, PCBP2, INTS12, RP11-456N14.6, RAP1GAP2, SULT1A4, FIGNL2, GREP1, RP11-553K23.2,
RFPL3S, FGF14, FLVCR2, NPNT, TBC1D14, ANKRD18DP, BEND3P1, RIOX1, CYP2U1, AP003419.11, ACR, AC093724.2, NT5C1B, AC010547.9, SIGLEC17P, UBE2L4, RP11-903H12.5, RP11-496H1.1, DNMT3L, OR8T1P, COCH, FOXD3, RP11-643G16.4, MAL2, CDRT15,
ABHD16A, CYP4F24P, TMEM238L, RNF103, VPS11, DDIT4L, GOLGA7B, CD101, MALL, RP11-204M4.2, RP11-453E17.3, CPSF1P1, OR2A20P, RPS21P4, IDI1, CTD-2649C14.1, AC144568.4, RP11-702H23.2, CASP1P2, JAKMIP3, FOXC1, CTD-2313N18.7, LMO7DN, RP5-875O13.7, TRGV7,
DFFBP1, AP002884.2, RP3-465N24.5, RP11-262H14.11, NBPF1, NLRP3P1, DCP1A, SMURF2P1, CTD-2575K13.6, RP11-64D22.5, MYH2, AMPD2, AC240274.1, RP3-511B24.5, AC007875.2, PPP1R2P6, LAP3, RP4-777O23.3, NUTM2A, CDH9, RP11-419C5.2, SLC38A3, RPL7P42, OOSP1, ACSM4,
ANKRD20A17P, ZNF705EP, HNRNPA1P33, C1QTNF9B, XKR7, MYADML2, C1QTNF9, RPS9P1, ZBTB45P1, FMO2, XXBAC-BPG181B23.6, IFNWP19, IGHE, MYH1, RP5-1173I20.1, PIK3R6, TCAF2P1, ZNRF2P2, ABCB1, RP11-756A22.7, RNF2P1, LYZ, RP11-206L10.8, RP11-369J21.13, TMSB4XP6,
ZNF831, PLGLB2, IFNAR2, KRT17P4, KCNJ10, AGAP9, IMPA1P1, LMO7, FAM90A2P, ANKRD18CP, RP11-382B18.5, FAM27B, HOXA1, MICE, CTD-2285G11.1, FBP2, HOXA4, RPSAP41, C5orf67, SULT1A3, PARP4P3, OFD1P6Y, RP11-848G14.2, PFN1P10, DEFB109D,
GS1-124K5.8, HNRNPA1P17, RP11-1396O13.1, UOX, NBPF6, GS1-259H13.13, ROCK1P1, ESRRAP2, BMS1P3, PGBD4P3, MS4A15, RP11-1223D19.5, RP11-23J9.6, SMIM10L2B, LY6D, SPDYE18, CADM3, NBPF7P, CH17-478G19.2, HSD3B1, NBPF4, FBXL19, HCG9P5, RP11-303G3.6, CPHL1P,
CTXN2, TLX1, RPL7P60, AC055876.1, KRT89P, RP11-128B16.5, GIMD1, SMIM35, AC090958.5, TEX12, NUP210P3, PRAC2, RP11-123K3.4, OR5BT1P, PHB1P8, RP11-77K12.5, FAM25G, AC243587.1, HMGN2P5, RP13-210D15.9, GXYLT1P4, AC213203.1, PTMAP4, GLYATL1P1, MT1CP,
AC025263.3, C3orf38, CTD-2547E10.6, OR56B4, ZNF57, RP11-40F6.1, RPL23AP1, VIPR1, ACSM5, RP11-1223D19.2, STRIP1, MED28P7, BTNL10P, HNRNPA1P9, TRGV4, HMGN2P47, BMS1P7, CPLX3, API5P2, PTCHD3P1, PXT1, SIGLEC6, RBMY2EP, RP5-901A4.4, PFN1P9
